G-MEL
Homo sapiens, Harmonizome dataset Sanger Dependency Map Cancer Cell Line Proteomics

cell line derived from -666 (Catalogue of Somatic Mutations In Cancer)

Link: https://cellmodelpassports.sanger.ac.uk/passports/SIDM00129
Set type: cell line
Association: gene-cell line associations by differential expression of genes across cell lines
Measurement: protein expression by mass spectrometry

Higher abundance (99):
ABCD1, ACP5, ACSL3, AFF2, APOC2, APTX, ARFGAP1, ARNT, ATOX1, ATP6V1C1, BICD2, C5orf22, CAP2, CAPG, CCDC124, CD63, CDK2, CIT, CNDP2, COL3A1, COLGALT1, CSTB, CTSD, CUL1, CYP24A1,
DAB2, DDT, DESI1, FAHD2A, FIS1, FREM3, GGA1, GMPPB, GOLGA4, GSN, GSTO1, H2AC3P, HPYR1, HSPA8, IGSF8, INTS6, ISCA1, ISYNA1, KATNA1, LOC100653005, LSM14B, LZTS1, MAFF, MAPK1, MCAM,
MICAL1, MOCOS, MYO9B, NANS, NDUFB7, NNT, NQO2, PACSIN2, PEA15, PEPD, PGLS, PGM1, PIKFYVE, PLEKHA6, PLOD3, PPFIA1, PRKCD, PSAT1, PTPN23, PYGB, PYGL, PYGM, QDPR, RAB27A, RXRB,
S100A13, SCARB1, SDCBP, SETDB1, SH3PXD2B, SIRPA, SKIC8, SLC25A13, SNCA, SORT1, STXBP1, TDRD7, TEX2, TGFBR2, TIGAR, TMX4, TOLLIP, TOM1, TOMM34, TRABD, TRIM2, TSC22D3, TUBAL3, TUBB3

Lower abundance (99):
ACAD9 ACSF2 AGL AK9 AKAP8L ATAD2 BCL2L1 C2orf76 CAMKK2 CDKL5 CHEK2 CHUK CIZ1 COL6A1 CPNE8 CRACR2B DAPK3 DAZAP1 DMAP1 DPY19L1 DSC2 DUS2 ECH1 ELAVL1 EPPK1
F10 FKRP GATM GNG5 GRN HDAC3 HELZ HNRNPH2 HNRNPL HSP90AA2P IFIT5 KIAA1549 KIF1B KIF22 KIF5A LAMA3 LAMA5 LGALSL LMNB1 LOC105376797 LONRF2 LRRC8A MED6 MGA MTHFS
MTMR9 MYCBP2 MYO5B NAA16 NBEAL1 NCLN NHP2 NKIRAS2 NOTCH1 OAS3 PCBD2 PGRMC1 PHF20L1 PLCB4 PNKD PTBP1 PTPRS RAB22A RAC2 RALBP1 RBM10 RBM22 RBMXL1 RGS19 RNF138
RPL18 RPL27A RPL36 RPS26 RRAS SCAP SLC7A6OS SPAST STIM2 STRIP1 STX18 SV2A TRIM21 U2AF2 UBASH3B UCHL1 UNG USP42 VILL WAPL ZDHHC13 ZFAND3 ZNF148 ZNHIT2
